Organism: Homo sapiens
Source: Rat Genome Database disease ontology annotations
Evidence codes: IAGP association of genotype and phenotype

Genes annotated directly (1):
- ANKRD11 (ankyrin repeat domain 11): IAGP from ClinVar

Further genes annotated to more specific terms (19):
WBP1L, LOC130004614, PLAU, GLI2, GLI1, LOC130002132, SMAD4, LOC130002131, CCL2, CCR2, SHH, PTCH2, CCL7, PTH, LOC100507346, SMO, PTCH1, SUFU, LOC130002133

Disease: Bone Cysts
Benign unilocular lytic areas in the proximal end of a long bone with well defined and narrow endosteal margins. The cysts contain fluid and the cyst walls may contain some giant cells. Bone cysts usually occur in males between the ages 3-15 years.
Identifier: DOID:9008327
Synonyms: Bone Cyst; Intra Osseous Ganglia; Intraosseous Ganglia; Intra-Osseous Ganglias; Intraosseous Ganglias; Intra Osseous Ganglion
Parent terms: is a bone disease; is a Cysts
Child terms with annotated genes: Jaw Cysts (19)
